Organism: Homo sapiens
Source: Comparative Toxicogenomics Database

Marker or mechanism genes (16):
- ALX4 (ALX homeobox 4): OMIM 615529
- BBS9 (Bardet-Biedl syndrome 9): PMID 23160099
- BMP2 (bone morphogenetic protein 2): PMID 23160099
- EFNB1 (ephrin B1): PMID 15166289
- ERF (ETS2 repressor factor): PMID 23354439
- EZH2 (enhancer of zeste 2 polycomb repressive complex 2 subunit): PMID 26424790
- FGFR1 (fibroblast growth factor receptor 1): OMIM 190440
- FGFR2 (fibroblast growth factor receptor 2): PMID 16465081, 8957519, 9605588
- FREM1 (FRAS1 related extracellular matrix 1): OMIM 614485
- IFT122 (intraflagellar transport 122): PMID 20493458
- NELL1 (neural EGFL like 1): PMID 14672347
- SMAD6 (SMAD family member 6): OMIM 617439
- TCF12 (transcription factor 12): PMID 23354436
- TWIST1 (twist family bHLH transcription factor 1): PMID 12221714
- WDR35 (WD repeat domain 35): PMID 20817137
- ZIC1 (Zic family zinc finger 1): OMIM 616602

Disease: Craniosynostoses
Identifier: MESH:D003398
